abnormal spinal cord dorsal column morphology
Mus musculus (genes given as human orthologs), Harmonizome dataset MPO Gene-Phenotype Associations

any structural anomaly of the wedge-shaped fiber bundle of white matter in the dorsomedial side of the spinal cord that is made up of the fasciculus gracilis and fasciculus cuneatus; it is part of the ascending posterior column-medial lemniscus pathway that is important for well-localized fine touch and conscious proprioception (Mammalian Phenotype Ontology, MP_0009677)

Link: http://www.informatics.jax.org/searches/Phat.cgi?id=MP:0009677
Set type: phenotype
Association: gene-phenotype associations from phenotyping studies of knockout mice
Measurement: association by various assays depending on phenotype

Genes (11):
- TENM4 (teneurin transmembrane protein 4)
- CRPPA (CDP-L-ribitol pyrophosphorylase A)
- RUNX3 (RUNX family transcription factor 3)
- UNC5C (unc-5 netrin receptor C)
- NRP2 (neuropilin 2)
- CHN1 (chimerin 1)
- EPHA4 (EPH receptor A4)
- NPR2 (natriuretic peptide receptor 2)
- UCHL1 (ubiquitin C-terminal hydrolase L1)
- NTN1 (netrin 1)
- DCC (DCC netrin 1 receptor)
